Patent ductus arteriosus
Homo sapiens, DisGeNET, curated associations

UMLS: C0013274
Class: Congenital Abnormality

Associated genes (6):
- TFAP2B (transcription factor AP-2 beta): score 0.50; CTD; 2 papers
- PRDM6 (PR/SET domain 6): score 0.41; CTD; 0 papers
- AGTR1 (angiotensin II receptor type 1): score 0.35; CTD; 2 papers
- PTGIS (prostaglandin I2 synthase): score 0.31; CTD; 1 papers
- NPPA (natriuretic peptide A): score 0.30; CTD; 1 papers
- TRAF1 (TNF receptor associated factor 1): score 0.30; CTD; 1 papers
